GO term: GDP-mannose metabolic process
Species: Escherichia coli K-12
Database: Gene Ontology annotations
Description: The chemical reactions and pathways involving GDP-mannose, a substance composed of mannose in glycosidic linkage with guanosine diphosphate.
Identifier: GO:0019673
Synonyms: GDP-mannose metabolism
Parent terms: is a nucleotide-sugar metabolic process
Child terms with annotated genes: GDP-mannose biosynthetic process (3); 'de novo' GDP-L-fucose biosynthetic process (2)
Aspect: biological process
Evidence codes: IEA electronic annotation

Genes annotated directly (1):
- gmd (GDP-mannose 4,6-dehydratase): involved in, IEA

Further genes annotated to more specific terms (4):
cpsG manA cpsB fcl
